# Microtubule (GO:0005874)

Organism: Homo sapiens
Source: Enrichr library GO Cellular Component 2026
Set type: genes annotated to a Gene Ontology cellular component
Resource: http://www.geneontology.org/

Genes (204):
AKNA, AKNAD1, APC, ARHGEF2, ARL3, AURKA, AURKB, AURKC, BAG2, BCL2L11, BEX4, BIRC5, BOD1, CALM1, CALM2, CALM3, CAMSAP1, CAPN6, CASP1, CCDC57, CCDC66, CCT2, CCT3, CCT4, CCT5,
CCT6A, CCT7, CCT8, CDK1, CDK2AP2, CDK5, CDK5RAP2, CDK5RAP3, CENPE, CEP57, CFAP100, CLASP1, CLASP2, CLIP1, CNP, CRHBP, CSNK1D, DCDC2, DCDC2B, DCDC2C, DCTN1, DLG1, DNM1, DNM1L, DNM2,
DNM3, DPP9, DPYSL2, DRC4, DYNC1H1, DYNC1I2, DYNC1LI1, DYNC2H1, DYRK1A, EML1, EML3, EML4, FAM110A, FAM161A, FGF13, FHDC1, FSD1, GAS2L1, GAS2L2, HAUS8, HDAC6, IQGAP1, IQGAP2, KATNAL1, KATNAL2,
KATNB1, KCNAB2, KIF11, KIF12, KIF13A, KIF13B, KIF14, KIF15, KIF16B, KIF17, KIF19, KIF1A, KIF1B, KIF1C, KIF20A, KIF20B, KIF21A, KIF21B, KIF22, KIF23, KIF24, KIF25, KIF27, KIF2A, KIF2B,
KIF2C, KIF3A, KIF3B, KIF3C, KIF4A, KIF5A, KIF5B, KIF5C, KIF6, KIF7, KIF9, KIFAP3, KIFC1, KIFC2, LRPPRC, LRRC49, MACF1, MAP1A, MAP1B, MAP1S, MAP2K2, MAP3K11, MAP4, MAP6, MAP6D1,
MAP7D2, MAPRE1, MAPT, MARK4, MATCAP1, MEFV, MID1, MID2, MTA1, MTCL1, MTCL2, MX1, MX2, NAV3, NDRG1, NICN1, NIN, NUMA1, OPA1, PARP4, PLK1, POLB, PRC1, PSRC1, PYCARD,
RADIL, RMDN1, RMDN2, RMDN3, SARM1, SEPTIN9, SHTN1, SIRT2, SKA1, SKA2, SKA3, SPEF1, SYBU, SYNJ1, TBCC, TBCD, TBCE, TCP1, TCP11L1, TOGARAM1, TPGS1, TPGS2, TPPP, TPPP2, TPPP3,
TRIM54, TRIM55, TRIM63, TTL, TTLL1, TUBA1A, TUBA1B, TUBA1C, TUBA3C, TUBA3D, TUBA3E, TUBA4A, TUBA8, TUBAL3, TUBB, TUBB1, TUBB2A, TUBB2B, TUBB3, TUBB4A, TUBB4B, TUBB6, TUBB8, TUBB8B, TUBD1,
TUBE1, TUBG2, WDR47, ZNF804A
